Organism: Homo sapiens
Source: Harmonizome dataset CCLE Cell Line Gene Expression Profiles
Set type: cell line
Association: gene-cell line associations by differential expression of gene across cell lines
Measurement: gene expression by microarray

High expression (357):
LINC01587, FXYD7, REG3G, CADM4, TXK, GDNF, ABCB4, KIAA1755, MRGPRX3, S100B, CD200, RHOJ, LRRTM4, C1QTNF3, RCAN1, FXYD5, DEPDC7, MOXD1, TGFA, ZMYND12, LINC00327, KCNJ10, MPZ, TMEM171, NCAM1,
SPATA6, TRPV4, SERPINA3, MARCHF2, PRMT2, PYGB, ASPA, LRRC23, LOXL4, ANKH, ST8SIA5, MBNL2, CSRP1, ANGPTL7, PLP1, MGAM, GRIK2, LOC100506457, PRIMA1, MMP16, CYP7B1, MRPS6, CNP, LOC100505498, ARSK,
ST3GAL4, CTNNA1, INPP5F, VPS13D, FBXO7, ITIH6, MCAM, DNAH9, FOLH1, C8orf58, TFAP2E, S100A1, APOD, H2AP, TF, LAMA4, ITPK1, SHISA4, MOSPD2, SLC35F1, FOXD3, TDRD9, TBXAS1, MAG, FABP7,
SLAMF9, RFTN2, SMCO3, MYOZ2, RHBDF1, CDH19, C8orf48, DAG1, MRGPRX4, LPCAT2, TRIM48, CCL2, PPBPP2, GLB1L, LOC648691, MOSMO, HLA-DQB1, SOX10, SLC9A7, CNGA1, CSRP2, FCRLA, GAS7, LINC00310, FRMD5,
SH3D19, ZNF827, SNX24, CRADD, DEFB124, REM1, HLA-DRA, SLC1A4, TRIM9, QKI, GNG2, SECISBP2L, KIAA1549L, PLXNB3, COL22A1, P2RY12, HLA-DOA, AKAP3, MLH3, TOM1L2, ZMAT3, PTCHD4, HPCAL1, HLA-DRB1, KRT12,
MOG, SYN3, NIPAL3, OLIG2, CD74, TNFRSF19, RARA, AGK, HLA-DMA, ANGPTL4, PHLDA3, MMP17, MYO1E, SHROOM2, SIPA1L2, CHPF, SVIP, MPG, FAM234A, STARD13, TRIM51, SLC24A2, NGFR, FHDC1, SLC4A3,
SLC35B2, IL1RAPL1, ABHD2, CD163L1, P4HB, ENDOD1, SEC14L5, SLC5A3, LINC00052, ERCC1, MICAL3, TIMP3, SH3PXD2A, CSF2RA, PLA2G5, GLUD2, EXTL1, IGSF3, LINC02915, TMEM163, GPC6, CITED1, MGP, NPTX2, SH3TC2,
BBS12, PLEKHS1, EHD3, KIF13A, C20orf173, EIF2AK4, RNF180, FAM135B, LINC00290, ITGB3, KCNIP4, PYROXD2, NIM1K, RNASE1, B3GALT2, HLA-DQA1, HERC2, NRP2, CERT1, SLC37A2, RCVRN, SYNM, SMPD1, C10orf90, HMG20B,
NAV3, NRXN3, CD96, TCP11, THNSL2, PMP22, KCNN4, SLC23A2, LINC00189, AMD1, CMTM5, PREP, SERPINA5, NPPC, TMEM179B, FMNL2, RBM46, GALNT2, BFSP1, CALU, ALX1, SORCS1, HLA-DPB1, GNPTG, MBLAC1,
SORBS2, CYTL1, MFSD12, CUBN, HSPA6, SHC4, TAF10, FLRT3, PMP2, SRI, A2M, ZMAT4, TMPRSS5, EVC, PGK1, EGR3, LOC100506047, FEZ1, ABL2, ANK2, TRPM3, FKBP2, MBL2, POMGNT1, TRIM58,
HPS5, CD151, AGPAT1, IL24, A1BG, ARNT2, FGF12, MMP15, C11orf65, GPR155, SPRED1, LRAT, ABCB9, SDC3, PDZD9, LHFPL2, FARP2, BACH1, TMTC2, BECN1, ST6GALNAC2, POTEKP, SND1, CCDC102B, RNF150,
MMP8, PDIA4, TYR, ZSCAN21, ENO1, SSH1, ACSS3, SCRG1, C12orf60, RXRG, LOC151760, CA8, KREMEN1, CYB5R2, TEX41, SNTB1, ERMN, CYP19A1, MELTF, ROPN1, SLC26A2, CD109, TCN1, OST4, FREM2,
SERPINE2, LARGE1, BPI, TMED9, NFATC2, POU3F2, BIN3, EMILIN1, IFNGR2, SFRP1, ARPC1B, IMMP2L, PRKD1, PFKL, FAM229B, GABRA3, SRGAP2, PRSS35, PTDSS2, CRYL1, ATP1B3, CPQ, COPS7A, LOC100506459, SNRPB2,
DCSTAMP, PCDHB16, MTFR1L, B4GALT6, EHBP1, GASK1B, GJA5, ETV5, ESRG, TAFA2, SYTL5, CD63, DYNLT3, OLFML3, NES, B3GAT3, KIF6, SRPX, SCARB2, GARIN1B, RGS9, DCPS, TANC1, OBSL1, BRINP2,
FDCSP, TMEM121, OTUD7B, ACSL3, RAP1GDS1, PTPRZ1, OTOGL

Low expression (338):
HNRNPH3, PTPN2, PXMP2, ZNF138, LIME1, AFG3L2, GSE1, ZGLP1, TOR2A, DAZAP1, STRBP, SUPV3L1, CFAP73, SCAP, ZIC5, PTBP3, HCRT, EMX2, AMPD1, RBM12B-AS1, TRNT1, IGHV3-72, LINC00102, SERP2, BCL2L10,
GALR2, CCAR1, LRRC71, ZBTB34, RBM17, CCDC66, KLF1, DCAF12L1, CMIP, IQCF4P, FLT4, PADI4, ZNF493, UNKL, ZNF557, PSMG2, MGC27382, C5AR1, ZNF417, ZNF560, ZNF44, MTPAP, THSD7B, TRAV13-2, RPL5,
ZBTB48, SEPHS1, MPPED1, EFNB1, ITGB7, GTPBP4, FAAP24, MARCHF5, GPA33, AHDC1, TECTA, RNF168, LINC00475, MPZL1, CCDC54, CXXC4, THOC1, CMKLR2, LRFN4, IGLL1, VAPA, ANP32B, TTF1, PWWP2B, TENT5D,
ADGB, ADRA2C, LINC00347, SP4, PDSS1, CCL17, CHCHD4, NKAIN1, ENPP7, IARS1, METTL4, C3orf22, PARG, ATXN7, PHOX2A, PDZK1IP1, CYP4A11, INTS3, ZBTB8A, TMEM91, IFNA21, USF1, SSX5, ST7-OT4, CEP76,
ELP1, CBLN4, C2orf15, ABI1, NCBP1, TRA2A, SCRN2, YARS2, CFAP418, ZCCHC8, FLJ22184, USP14, SEH1L, CAMKK1, ZNF571, TCF20, SLMAP, RIMS3, VPS13A, RIPPLY3, ZNF93, SCUBE1, TEX10, RPL22, SLC32A1,
CCKBR, NSUN6, ENTR1, ARHGAP33, MC4R, BID, CHRNG, CACNG1, TTC32, CLEC4D, PRKCI, RIPPLY2, IL17RE, ARRDC1-AS1, LRP5L, MGMT, SPATA12, ZFP64, ZNF701, ZNF569, OLR1, CFAP221, NAP1L1, SNX22, NDUFAF6,
SNAPC4, NR0B2, EPN3, CYP11A1, ZNF558, LRRC3, H2BC10, GABPB1-IT1, SLC13A2, TMEM156, HCN3, FXN, LRTM3, LOC285095, MTMR8, PARS2, WAC, CEBPG, MED13, CUL2, CSMD1, RHPN1, RPP14, MAP3K21, LOC728024,
WAPL, GLUD1, PNPLA1, TRARG1, ABITRAM, TSPYL3, CAMP, BMS1, ZNF585A, CCDC6, SS18L2, CCNY, FBXO27, ZNF823, SNHG7, IGLV5-45, SACM1L, LOC100131496, NUDT5, MRPS25, SCNN1B, CIZ1, LRRC75B, NOL9, FKTN,
CCDC198, PPA1, NIPSNAP3A, FGD5-AS1, UBP1, LOC100506731, ERVW-1, DNAJC17, NGLY1, LRTM2, PRPF4, DOLPP1, GPR21, CNOT10, PDCD6IP, SLCO1B1, POLE3, INIP, EDNRA, TECRL, ZNF383, TRIM33, TSTD2, GDF2, HMX1,
ZFAND1, NLN, SYNGR4, CCDC51, H3-4, POU5F1P4, RSBN1L, AGBL3, ECE2, SLTM, GSDMB, WNT10B, THUMPD2, ASTE1, GMEB2, DCLRE1C, USP3, PTEN, SCNN1A, HES5, BRDT, YME1L1, PROC, CNKSR1, DENND6A,
EBF4, HESX1, LRRC10B, SETD2, GON7, TCERG1, AHSG, OR1F2P, ZBTB14, SLC29A3, CPNE9, MAMDC4, SNX31, MTBP, ARHGEF15, H2AC15, CAPN7, PEG3-AS1, NOL8, SMCR5, LDLR, POLR3A, FANCD2, ECPAS, ADAT2,
TUBD1, IFNA16, SUCLG1, H4C4, LPCAT4, ARPC5L, RAD18, PLG, KRT40, QRICH1, NME6, DNPH1, LINC01555, TTTY5, PITRM1, CAMSAP3, PCDH11Y, RPL28, SRSF10, UBQLN1, RBSN, H4C2, LOC100505555, LCN10, C9orf78,
SET, CKS2, CASKIN1, BRPF1, IL3, FASTKD1, FITM1, STOML3, BRCA2, NPHP4, C4orf36, SPINK6, LOC100506319, KLK9, LINC00113, GOLGA2P5, LINGO1, MARCHF8, ACTR3C, RBM6, ZBTB43, PRMT5-AS1, ZNF518A, NR2E3, FOXP1,
PDCL, CPLX3, B3GAT1-DT, MYLK2, S1PR4, FAM162B, SIRT1, ZIC4, GLMN, SLC43A2, ZDHHC15, CDK9, ALDH2

Gene set: SKMEL24
disease: malignant melanoma (Cell Line Ontology, CLO_0009042)
